Disease: glucose intolerance
Species: Mus musculus
Database: Rat Genome Database disease ontology annotations
Description: A pathological state in which BLOOD GLUCOSE level is less than approximately 140 mg/100 ml of PLASMA at fasting, and above approximately 200 mg/100 ml plasma at 30-, 60-, or 90-minute during a GLUCOSE TOLERANCE TEST. This condition is seen frequently in DIABETES MELLITUS, but also occurs with other diseases and MALNUTRITION.
Identifier: DOID:10603
Synonyms: glucose intolerances; glucose malabsorption; impaired glucose tolerance; impaired glucose tolerances; malabsorption of glucose
Parent terms: is a hyperglycemia
Evidence codes: EXP inferred from experiment; IAGP association of genotype and phenotype; IDA direct assay; IEP expression pattern; IMP mutant phenotype; ISO sequence orthology

Genes annotated directly (67):
- Pcsk1 (proprotein convertase subtilisin/kexin type 1): IAGP PMID:19034419
- Ech1 (enoyl coenzyme A hydratase 1, peroxisomal): treatment, IDA PMID:31961704
- Neil1 (nei endonuclease VIII-like 1 (E. coli)): ISO from CTD PMID:21285402
- Igf1r (insulin-like growth factor I receptor): ISO from ClinVar
- Plac8 (placenta-specific 8): ISO PMID:26296322
- Ikbkb (inhibitor of kappaB kinase beta): ISO from CTD PMID:31095431
- Sirt1 (sirtuin 1): ISO from CTD PMID:21321189
- Plekhs1 (pleckstrin homology domain containing S1): ISO PMID:27523322
- Tmem70 (transmembrane protein 70): ISO from ClinVar PMID:25741868
- Nfe2l2 (nuclear factor, erythroid derived 2, like 2): ISO from CTD PMID:33933676
- Tlr4 (toll-like receptor 4): ISO from CTD PMID:33254826
- Pik3r1 (phosphoinositide-3-kinase regulatory subunit 1): ISO from CTD PMID:33567340
- Prkaa2 (protein kinase, AMP-activated, alpha 2 catalytic subunit): IMP PMID:12511592; ISO from CTD PMID:19934007
- Wfs1 (wolframin ER transmembrane glycoprotein): treatment, ISO PMID:29976929
- Adipor2 (adiponectin receptor 2): treatment, ISO PMID:23797890
- Lep (leptin): ISO from CTD PMID:21315688; ISO PMID:22948215
- Mir125a (microRNA 125a): IDA PMID:31988048
- Ahr (aryl-hydrocarbon receptor): ISO from CTD PMID:31306034
- Nono (non-POU-domain-containing, octamer binding protein): ISO from CTD PMID:29358041
- Scd1 (stearoyl-Coenzyme A desaturase 1): EXP from CTD PMID:21661758
- Nr5a2 (nuclear receptor subfamily 5, group A, member 2): ISO from CTD PMID:29515023
- Nus1 (NUS1 dehydrodolichyl diphosphate synthase subunit): ISO from CTD PMID:33812996
- Apoc3 (apolipoprotein C-III): ISO PMID:11959336
- Hnf4a (hepatic nuclear factor 4, alpha): ISO from ClinVar PMID:24097065
- Cyp1b1 (cytochrome P450, family 1, subfamily b, polypeptide 1): ISO from CTD PMID:27036855
- Ccl5 (C-C motif chemokine ligand 5): ISO PMID:16306328
- Il7 (interleukin 7): ISO from CTD PMID:20376352
- Nr1h4 (nuclear receptor subfamily 1, group H, member 4): ISO from CTD PMID:37888683
- Sqstm1 (sequestosome 1): ISO from CTD PMID:33933676
- Hnf1a (HNF1 homeobox A): susceptibility, ISO PMID:15277395
- Prkaa1 (protein kinase, AMP-activated, alpha 1 catalytic subunit): ISO from CTD PMID:19934007
- Cd36 (CD36 molecule): ISO from CTD PMID:14640889
- Gipr (gastric inhibitory polypeptide receptor): IMP PMID:10611300
- Neurog3 (neurogenin 3): susceptibility, ISO PMID:15277395
- Metrnl (meteorin, glial cell differentiation regulator-like): ISO from CTD PMID:30213948
- Rarres2 (retinoic acid receptor responder (tazarotene induced) 2): ISO from CTD PMID:22355640
- Glp1r (glucagon-like peptide 1 receptor): susceptibility, IAGP PMID:8898756
- mt-Tl1 (tRNA leucine 1, mitochondrial): ISO from ClinVar PMID:10799437
- Pax6 (paired box 6): ISO PMID:19034419
- Insr (insulin receptor): IMP PMID:10949030; ISO from CTD PMID:10949030
- Ppargc1a (peroxisome proliferative activated receptor, gamma, coactivator 1 alpha): IEP PMID:19158402
- Cnr1 (cannabinoid receptor 1): ISO from CTD PMID:26563389
- Prdx3 (peroxiredoxin 3): ISO PMID:27523322
- Agtr1a (angiotensin II receptor, type 1a): EXP from CTD PMID:11564974
- Slc27a1 (solute carrier family 27 (fatty acid transporter), member 1): ISO PMID:15281014
- Slc12a2 (solute carrier family 12, member 2): ISO from CTD PMID:22872759
- Dusp1 (dual specificity phosphatase 1): resistance, IAGP PMID:16814733
- Coq2 (coenzyme Q2 4-hydroxybenzoate polyprenyltransferase): ISO PMID:26296322
- Frk (fyn-related kinase): ISO from CTD PMID:17179392
- a (nonagouti): EXP from CTD PMID:25620042
- Xbp1 (X-box binding protein 1): ISO from CTD PMID:27325692
- Neurod1 (neurogenic differentiation 1): susceptibility, ISO PMID:15277395
- Pon1 (paraoxonase 1): ISO PMID:11889198
- Pdx1 (pancreatic and duodenal homeobox 1): ISO from ClinVar PMID:25741868
- Cubn (cubilin): ISO from ClinVar
- H2-Aa (histocompatibility 2, class II antigen A, alpha): susceptibility, ISO PMID:15602651
- Lamtor5 (late endosomal/lysosomal adaptor, MAPK and MTOR activator 5): ISO from CTD PMID:29259128
- Ins2 (insulin II): ISO from CTD PMID:21779873
- Mir34a (microRNA 34a): ISO from CTD PMID:23834033
- Hspd1 (heat shock protein 1 (chaperonin)): disease progression, ISO PMID:11591125
- Rapgef3 (Rap guanine nucleotide exchange factor (GEF) 3): ISO from CTD PMID:27381457
- Prdx4 (peroxiredoxin 4): ISO from CTD PMID:20446767
- Agt (angiotensinogen): ISO from CTD PMID:26704350
- Lepr (leptin receptor): ISO from CTD PMID:19452630; ISO PMID:26537785; ISO PMID:27465994
- Gpx4 (glutathione peroxidase 4): ISO from CTD PMID:26042203
- mt-Atp6 (ATP synthase 6, mitochondrial): ISO from CTD PMID:18273840
- Jak2 (Janus kinase 2): treatment, IMP PMID:23223021
